Phenotype: telson
Species: Drosophila melanogaster
Database: FlyBase phenotype annotations (phenotypic class, or the anatomical structure affected)
Description: Dorsal portion of the eighth segment and all structures posterior to it (Pignoni et al., 1992).
Identifier: FBbt:00000033
Parent terms: is a anterior-posterior subdivision of organism; part of abdomen
Child terms with annotated genes: abdominal segment 9 (52); abdominal segment 10 (52); abdominal segment 11 (25); embryonic telson (24); larval telson (13); adult telson (28)

Genes whose perturbation gives this phenotype (15):
- bcd (bicoid): bcd<unspecified> PMID:16280349; bcd<6> PMID:28305978; bcd<6> (ectopic) PMID:12154120
- fs(1)M3 (female sterile (1) M3): fs(1)M3<1901> (maternal effect) PMID:2123163; fs(1)M3<1901> PMID:2516795
- fs(1)N (female sterile (1) Nasrat): fs(1)N<12> (maternal effect) PMID:2123163; fs(1)N<1> (maternal effect) PMID:2123163; fs(1)N<DH1> (maternal effect) PMID:2123163; 1 more
- gbb (glass bottom boat): gbb<3> PMID:10353905; gbb<1> PMID:10353905; gbb<2> PMID:10353905
- hop (hopscotch): hop<2> PMID:8608595
- mh (maternal haploid): mh<1> (maternal effect) PMID:11237467
- nanos (nanos): nanos<18> PMID:1423595; nanos<53> PMID:1423595
- Raf (Raf oncogene): Raf<7> (germline clone) PMID:2499512
- Sry-delta (Serendipity delta): Sry-δ<SF2> (posterior) PMID:9858707
- Stat92E (Signal-transducer and activator of transcription protein at 92E): Stat92E<06346> PMID:8608595
- tkv (thickveins): tkv<4> (maternal effect) PMID:8044837
- tll (tailless): tll<c> PMID:3080349; tll<a> PMID:3080349; tll<unspecified> PMID:1551484; 3 more
- tor (torso): tor<unspecified>; tor<1> PMID:3081391; tor<1> PMID:2516795; 11 more
- trk (trunk): trk<2> (maternal effect) PMID:2492966; trk<6> (maternal effect) PMID:2492966; trk<3> (maternal effect) PMID:2492966; 6 more
- tsl (torso-like): tsl<Δ> (embryonic stage, maternal effect) PMID:28495958; tsl<unspecified>; tsl<1> PMID:2516795

Further genes annotated to more specific terms (55):
run, her, egh, cos, kni, E(z), smo, sge, bi, fkh, dpp, vas, cad, wg, Pka-C1, salm, Poxn, sx, sim, hry, alb, trx, swa, ksr, chico,
Hsc70-4, Ras85D, rl, en, esc, pum, psq, ix, exd, lin, numb, osk, dsx, Abd-B, insc, odd, put, Pc, vir, tra2, thvd, tud, ftz-f1, hh, Dll,
stau, Pcl, ptc, vls, ken
